Organism: Caenorhabditis elegans
Source: WormEnrichr library Coexpression Predicted GO Molecular Function 2018
Set type: genes predicted for the term from their co-expression with genes already linked to it

Genes (132):
aat-3 ags-3 alg-1 alr-1 aptf-1 asd-2 atf-2 atf-6 atgp-1 B0198.3 bbs-1 C17H11.6 ceh-20 ceh-22 ceh-27 ceh-30 ceh-31 ceh-34 ceh-37 ceh-48 ces-1 cest-17 cfz-2 cpd-2 cst-1
cwn-1 cwn-2 daf-19 daf-3 dct-1 dep-1 dlg-1 dma-1 dpy-27 dsh-1 dyf-18 ebax-1 efn-2 egl-30 egl-46 elt-3 elt-6 exc-7 exc-9 eya-1 F14B4.1 F47G4.4 fax-1 fox-1 gldi-4
goa-1 grdn-1 hbl-1 hda-11 his-41 hmg-1.2 hst-3.2 inx-12 inx-5 jmjd-3.1 ldb-1 let-19 let-526 lgc-20 lgl-1 lin-17 lin-39 lit-1 madd-2 mapk-15 marc-4 mec-8 mig-1 mig-10 mig-15
mig-2 mls-2 mps-2 myrf-2 nab-1 nhr-25 nsy-1 nsy-4 osg-1 osm-5 pag-3 pat-9 pha-4 plr-1 pmk-3 pptr-1 pros-1 ptp-3 ptrn-1 rab-28 rabr-1 rga-2 rgs-1 rhgf-2 ric-19
rrc-1 scpl-3 sfrp-1 snf-1 sor-1 sup-12 syd-1 syd-2 syd-9 syg-2 sym-2 T04G9.4 T05A7.11 tbb-4 ttx-1 ttyh-1 twf-2 twk-35 ugt-50 ugt-57 unc-115 unc-129 unc-3 unc-30 unc-5
unc-73 unc-86 W03F9.4 W05H12.2 wts-1 Y67D8C.9 zfp-1

Gene list: transcription regulatory region sequence-specific DNA binding (GO:0000976)
